Organism: Macaca mulatta
Source: Gene Ontology annotations
Aspect: biological process
Evidence codes: IEA electronic annotation

Genes annotated directly (2):
- ABCD2 (ATP binding cassette subfamily D member 2): involved in, IEA
- ABCD1 (ATP binding cassette subfamily D member 1): involved in, IEA

Further genes annotated to more specific terms (5):
CD74, IL1B, PLA2G3, PLAA, PTGS2

GO term: positive regulation of unsaturated fatty acid biosynthetic process
Any process that activates or increases the frequency, rate or extent of unsaturated fatty acid biosynthetic process.
Identifier: GO:2001280
Synonyms: positive regulation of unsaturated fatty acid anabolism; positive regulation of unsaturated fatty acid biosynthesis; positive regulation of unsaturated fatty acid formation; positive regulation of unsaturated fatty acid synthesis
Parent terms: is a positive regulation of fatty acid biosynthetic process; is a regulation of unsaturated fatty acid biosynthetic process
Regulates: positively regulates unsaturated fatty acid biosynthetic process
Child terms with annotated genes: positive regulation of prostaglandin biosynthetic process (5)
